regulation of synaptic transmission, cholinergic
Caenorhabditis elegans, Gene Ontology annotations

Any process that modulates the frequency, rate or extent of cholinergic synaptic transmission, the process of communication from a neuron to another neuron across a synapse using the neurotransmitter acetylcholine.

Identifier: GO:0032222
Parent terms: is a modulation of chemical synaptic transmission
Regulates: regulates synaptic transmission, cholinergic
Child terms with annotated genes: regulation of acetylcholine secretion, neurotransmission (10); negative regulation of synaptic transmission, cholinergic (5); positive regulation of synaptic transmission, cholinergic (17)
Aspect: biological process
Evidence codes: IEA electronic annotation

Genes annotated directly: involved in, IEA (9):
C07A12.18, K11H12.6, K11H12.7, sssh-1, C15H9.9, C27A2.8, nssp-70, F36H9.7, F46C5.4

Further genes annotated to more specific terms (23):
- aex-1 (C2 domain-containing protein aex-1)
- aex-3 (MAP kinase-activating death domain protein)
- dyb-1 (Dystrobrevin-1)
- dys-1 (Dystrophin;Dystrophin-1)
- egl-21 (Carboxypeptidase E)
- egl-3 (Neuroendocrine convertase 2)
- egl-8 (1-phosphatidylinositol 4,5-bisphosphate phosphodiesterase;1-phosphatidylinositol 4,5-bisphosphate phosphodiesterase beta egl-8;Phosphoinositide phospholipase C)
- gar-2 (G-protein coupled receptors family 1 profile domain-containing protein;Muscarinic acetylcholine receptor gar-2)
- gar-3 (Muscarinic acetylcholine receptor gar-3)
- gbb-1 (G-protein coupled receptors family 3 profile domain-containing protein;Gamma-aminobutyric acid type B receptor subunit 1)
- gbb-2 (Gamma-aminobutyric acid type B receptor subunit 2)
- goa-1 (Guanine nucleotide-binding protein G(o) subunit alpha)
- mef-2 (MEF2 transcription factor homolog)
- molo-1 (MOLO1 domain-containing protein)
- nca-2 (Ion transport domain-containing protein)
- rho-1 (Ras-like GTP-binding protein rhoA)
- ric-3 (Resistance to inhibitors of cholinesterase protein 3)
- sphk-1 (Sphingosine kinase 1)
- unc-10 (Rab-3-interacting molecule unc-10)
- unc-122 (Olfactomedin-like domain-containing protein)
- unc-29 (Acetylcholine receptor subunit beta-type unc-29)
- unc-75 (RRM domain-containing protein)
- unc-77 (Sodium leak channel NALCN)
